CUX2 (cut like homeobox 2)
Homo sapiens, ChEA3 tissue library, lymphatic

Content: genes co-expressed with the factor in samples of this tissue

Co-expressed genes (300):
ALG1L1P, RP11-666O2.4, ALLC, PKIB, CCDC187, MSH4, NHLH1, KRT18P20, CCER2, AC000095.9, POU1F1, AL357140.1, SOX1, USH2A, MTND5P8, AC004022.8, BCO1, SEZ6L, RP4-792G4.3, GRXCR1, PSAPL1, OR4C13, ACTL6B, FAM166AP2, OR4D9,
NEUROD4, C18orf63, ATOH1, CDK5R2, SAGE2P, SPMAP2, CTC-575C13.4, AKIRIN1P1, RP11-447H19.2, REXO1L6P, LUZP4, RP11-321E2.9, YPEL5P3, RP11-272P10.3, AL356806.3, VN1R69P, RP11-321E2.8, CUL4AP1, RP11-321E2.7, UNCX, DYNLL1P1, C2orf69P3, VTI1BP4, AC104131.1, ZNF859P,
RP11-551G24.3, CLK2P1, SALL3, SOD2P1, AK4P6, MTND1P35, RP3-481A17.1, CRIPTOP2, AC136352.2, RP11-311D14.1, UBE2V1P11, BARHL1, ADAM24P, MTCO1P21, AC092568.1, XPOTP1, HMGB1P46, RP1-136J15.5, RP11-568G20.2, RP5-837M10.1, SGO1P1, RP1-203P18.1, KCTD9P3, AC009948.7, OSBPL9P2,
CBLL2, OR7C1, CELF3, PAICSP4, RP11-713C19.2, DNAJB3P, SHC1P1, RPL18AP15, KCNJ18, RBFOX1, RP11-656G20.1, AP000361.2, RP11-552O4.2, CEACAMP11, POU4F2, GAPDHP24, SNRPD2P1, RP11-25J3.2, RP11-560B16.5, MTCO3P43, CICP9, KCND2, SHISAL2B, RP11-249L21.4, ZNF479,
IRX2, EZH2P1, SLC31A1P1, TFAP2B, TTLL8, RAX, CNPY1, RAC1P4, MTND3P22, RP11-65E22.2, FAM90A17, PTTG3P, ZNF536, RP6-159A1.2, RPS3AP39, KCNMB3P1, SKA2P1, RP11-234A1.1, THAP12P1, AC005477.1, BCRP7, SLITRK1, HNRNPH1P3, SPATA46, BRAFP1,
RP11-301G23.1, ELOA3BP, SYT8, TCP10L3, ADAM11, RP4-614C10.1, AC016734.2, DUX4L32, SSX9P, CTC-441N14.4, ZMAT4, RP1-4G17.5, RP11-20I20.1, RP13-638C3.6, NACA2, LRTM2, PANX3, ASIC4, POLR3DP1, PCDH8, SINHCAFP2, CHCHD2P6, RP11-211A18.2, RP11-697H10.1, ESRRG,
ISL1, PRDX1P1, RP11-160C18.2, FDPSP2, RP13-492C18.2, HEPACAM2, MSI1, SLC47A2, YWHAEP5, BEST2, PCDHB18P, INSM1, ELAVL3, ZIM2, RPS3AP34, USH1G, TMEM25, RPH3A, SLC13A1, TPI1P1, NOTUM, ELAVL4, LDHAL6FP, KRT36, CD164L2,
DPP10, CEACAMP10, KLHL10, IGFBPL1, EIF4BP2, PCNPP5, RP1-99E18.2, SYT13, CRHR2, PSG6, RP1-179P9.3, CHST9, HMGB1P11, SLC8A2, HNRNPCP6, CYP2D8P, DLX4, RCOR2, CYCSP48, TMEM253, AQP10, YWHAZP4, PCLO, CFAP61, FCN2,
PBOV1, SEMA3E, GRM8, AHCYP4, RP11-404F10.6, ATP2B3, C12orf56, RP11-529F4.1, LMOD2, TAC3, MC2R, ATRNL1, RP11-240E2.2, RP11-101E3.5, RP11-475E11.9, SPDYE7P, SPHAR, KCNQ2, RPS2P48, AC234582.1, MTATP6P26, YBX1P1, CNTNAP5, VWC2, DPY19L2P1,
HMGN2P3, PTPRQ, PHB1P5, AC021106.1, NRXN1, RPL7P11, NANOGP1, BRINP1, PHYHIPL, ZNF676, POU5F1P4, FEM1A, SRPK3, RGS8, RP11-79L9.2, DBF4P1, STK32A, NPM1P35, RRM2P3, ENHO, CHEK2P2, NKAIN2, SHC3, HTR1F, CHRNA6,
YWHAZP2, TMEM240, SRRM3, SERINC4, AC104057.1, ATF4P3, ZPR1P1, ACAN, PSG9, RP11-886H22.1, SPTBN4, TMEM215, RP11-369K16.1, DPPA4, RP11-360O19.5, PDIA2, TUBB8, COL22A1, MYO15A, TTL, ACRV1, UNC79, KLF2P4, RP11-488L18.1, ADGRA1,
POU3F2, PSG1, KCNH6, NUP62CL, KCNH7, AC145141.1, SSXP10, HNRNPA1P15, SPATA2P1, DRGX, REPS1, ATP8A2, THSD7B, AQP4, PCDHB12, CCNL1, CLEC18C, NUFIP1P1, DACH1, HSPB9, CPNE6, SMIM18, CELSR2, ADCYAP1, MYT1L
